GO term: phosphomannomutase activity
Species: Candidozyma auris
Database: Gene Ontology annotations
Description: Catalysis of the reaction: alpha-D-mannose 1-phosphate = D-mannose 6-phosphate.
Identifier: GO:0004615
Parent terms: is a intramolecular phosphotransferase activity
Aspect: molecular function
Evidence codes: IEA electronic annotation

Genes annotated directly (1):
- CJI97_002654: enables, IEA
